Organism: Saccharomyces cerevisiae S288C
Source: Gene Ontology annotations
Aspect: molecular function
Evidence codes: IBA biological aspect of ancestor; IDA direct assay; IEA electronic annotation; IMP mutant phenotype; IPI physical interaction; ISS sequence or structural similarity; NAS non-traceable author statement

Genes annotated directly (52):
- ACO1 (aconitate hydratase ACO1): enables, IDA PMID:17698960
- ASM4 (FG-nucleoporin ASM4): enables, IDA PMID:17897934; IEA
- CDC45 (DNA replication initiation factor CDC45): enables, IDA PMID:23382391; IMP PMID:23382391; IBA
- CSM2 (Csm2p): enables, IDA PMID:39647428
- DMC1 (recombinase DMC1): enables, IDA PMID:11551925; ISS; IBA
- DPB2 (DNA polymerase epsilon noncatalytic subunit): contributes to, IDA PMID:14622139
- DPB3 (DNA polymerase epsilon noncatalytic subunit): contributes to, IDA PMID:14622139
- DPB4 (DNA polymerase epsilon noncatalytic subunit): contributes to, IDA PMID:14622139
- EST1 (Est1p): enables, IDA PMID:8985179
- FLP1: enables, IDA PMID:9469845
- GIS2 (mRNA-binding translational activator GIS2): enables, IDA PMID:21232131
- HCS1 (ATP-dependent 5'-3' DNA helicase HCS1): enables, ISS
- HRQ1 (ATP-dependent 3'-5' DNA helicase): enables, IDA (part of telomere assembly) PMID:24440721
- HSP60 (chaperone ATPase HSP60): enables, IDA PMID:10869431
- ISW2 (DNA translocase): enables, IDA PMID:19203228
- LAP3 (bleomycin hydrolase): enables, IDA PMID:9584198
- MCM10 (Mcm10p): enables, IDA PMID:19605346; IDA PMID:27751725; IEA; IBA
- MCM2 (MCM DNA helicase complex subunit MCM2): contributes to, IMP PMID:17895243
- MCM4 (MCM DNA helicase complex subunit MCM4): enables, IMP PMID:17895243; IBA
- MCM5 (MCM DNA helicase complex subunit MCM5): contributes to, IMP PMID:17895243
- MCM7 (DNA replication licensing factor MCM7): contributes to, IMP PMID:17895243
- MGM101 (Mgm101p): enables, IDA PMID:22948312; IMP PMID:22948312; IEA
- MHR1 (mitochondrial 54S ribosomal protein mL67 MHR1): enables, IDA PMID:19729448; IEA
- NAM7 (ATP-dependent RNA helicase NAM7): enables, IDA PMID:30218034
- NUP53 (FG-nucleoporin NUP53): enables, IDA PMID:17897934; IEA
- PIF1 (DNA helicase PIF1): enables, IDA PMID:23596008; IBA; IEA
- PMS1 (ATP-binding mismatch repair protein): contributes to, IDA PMID:11575920
- POL2 (DNA polymerase epsilon catalytic subunit): enables, IDA PMID:14622139
- PRI1 (DNA primase subunit PRI1): contributes to, IDA PMID:20404922
- PRI2 (DNA primase subunit PRI2): contributes to, IDA PMID:20404922
- PSY3 (Psy3p): enables, IDA PMID:39647428
- RAD1 (ssDNA endodeoxyribonuclease RAD1): enables, IDA PMID:8253764; IEA; IBA
- RAD10 (DNA repair protein RAD10): enables, IDA PMID:1741062
- RAD18 (E3 ubiquitin-protein ligase RAD18): contributes to, IDA (has input single-stranded DNA) PMID:9287349 | enables, IDA PMID:7926769; IEA
- RAD2 (ssDNA endodeoxyribonuclease RAD2): enables, IEA
- RAD5 (DNA helicase RAD5): enables, IDA PMID:33436623
- RAD51 (recombinase RAD51): enables, IDA PMID:20371520; IDA (part of G2/M transition of mitotic cell cycle) PMID:32083180; IDA PMID:7634335; IEA; 1 more
- RAD52 (recombinase RAD52): enables, IEA
- RAD6 (E2 ubiquitin-conjugating protein RAD6): contributes to, IDA (has input single-stranded DNA) PMID:9287349
- RFA1 (replication factor A subunit protein RFA1): enables, IDA PMID:8804316
- RFA2 (Rfa2p): enables, IDA PMID:8804316; IBA
- RIM1 (Rim1p): enables, IDA PMID:1324172; IEA; IBA
- RMI1 (Rmi1p): enables, IDA PMID:15899853
- RPB4 (DNA-directed RNA polymerase II subunit RPB4): contributes to, IDA PMID:11087726
- RPB7 (DNA-directed RNA polymerase II subunit RPB7): enables, IDA PMID:11087726; IMP PMID:11087726
- RPC82 (DNA-directed RNA polymerase III subunit C82): enables, IEA
- SIR3 (chromatin-silencing protein SIR3): enables, IDA PMID:19099415
- SLD2 (Sld2p): enables, IDA PMID:21109535; IMP PMID:21109535; IBA
- SMC5 (DNA repair ATPase SMC5): enables, IDA PMID:21293191; IBA
- TFA1 (transcription factor TFIIE subunit TFA1): contributes to, IDA PMID:9271406
- TFA2 (transcription factor TFIIE subunit TFA2): contributes to, IDA PMID:9271406
- YMR114C (putative peptide hydrolase): enables, IEA; IBA

Genes annotated directly: enables, IBA (9):
- HNT3 (DNA 5'-adenosine monophosphate hydrolase)
- MCM3 (MCM DNA helicase complex subunit MCM3)
- MCM6 (MCM DNA helicase complex subunit MCM6)
- PIM1 (ATP-dependent Lon protease PIM1)
- POL1 (DNA-directed DNA polymerase alpha catalytic subunit POL1)
- RAD57 (putative DNA-dependent ATPase RAD57)
- RRM3 (DNA helicase)
- SMC6 (DNA repair protein SMC6)
- TDP1 (tyrosyl-DNA phosphodiesterase 1)

Complexes and other annotated entities (11):
- MCM complex: enables, IDA PMID:20484375
- Replication protein A complex: enables, IPI PMID:30575763
- CMG helicase complex: enables, IDA PMID:25313033
- RecQ helicase-Topo III complex: enables, IPI PMID:15899853
- Shu complex: enables, IDA PMID:39647428
- GINS complex: enables, NAS PMID:24628792
- DNA polymerase alpha:primase complex: enables, IDA PMID:32379761
- RAD6-RAD18 ubiquitin ligase complex: enables, IPI PMID:7926769
- DPB11-SLD3-SLD2 DNA replication complex: enables, NAS PMID:26710261
- RAD55-RAD57 complex: enables, IPI PMID:22020281
- CMG-Pol epsilon complex: enables, IPI PMID:25313033

Further genes annotated to more specific terms (10):
- CDC13 (telomere-binding protein CDC13)
- GBP2
- IMP4 (snoRNA-binding rRNA-processing protein IMP4)
- MRE11 (MRX complex nuclease subunit)
- NSR1 (Nsr1p)
- RAD50 (MRX complex DNA-binding subunit)
- STN1 (Stn1p)
- SUA5 (threonylcarbamoyladenylate synthase)
- TEN1 (Ten1p)
- XRS2 (Xrs2p)

GO term: single-stranded DNA binding
Binding to single-stranded DNA.
Identifier: GO:0003697
Synonyms: ssDNA binding
Parent terms: is a DNA binding
Child terms with annotated genes: sequence-specific single stranded DNA binding (11); DNA/DNA annealing activity (2)
